Organism: Sus scrofa
Source: Gene Ontology annotations
Aspect: biological process
Evidence codes: IEA electronic annotation

Genes annotated directly (1):
- EFEMP2 (EGF containing fibulin extracellular matrix protein 2): involved in, IEA

GO term: positive regulation of smooth muscle cell-matrix adhesion
Any process that activates or increases the frequency, rate or extent of smooth muscle cell-matrix adhesion.
Identifier: GO:1905609
Synonyms: up regulation of smooth muscle cell-matrix adhesion; up-regulation of smooth muscle cell-matrix adhesion; upregulation of smooth muscle cell-matrix adhesion
Parent terms: is a positive regulation of cell-matrix adhesion; is a regulation of smooth muscle cell-matrix adhesion
Regulates: positively regulates smooth muscle cell-matrix adhesion
